Organism: Homo sapiens
Source: Harmonizome dataset TargetScan Predicted Conserved microRNA Targets
Set type: microRNA
Association: target gene-microRNA associations predicted using conserved miRNA seed sequences
Measurement: association by computational motif search

Genes (174):
CLEC3A, ELMOD2, CALCRL, SLC35A3, NCKAP1, KLHDC10, RBMS1, MGA, PERP, RMND5A, PPIL6, HNRNPH2, MAL2, COA5, DHX36, ROBO3, STRN3, CNIH1, TAOK3, ANKRD11, PCNX1, EIF4B, SEC63, VEGFA, BRCC3,
MSL2, RBFOX2, MLANA, PCDH17, PPP1R9A, PRDX3, RABGAP1, ARMH3, ARPC4-TTLL3, PPP1R10, SLC35A2, RPL36A-HNRNPH2, DGAT2L6, C11orf58, ST8SIA4, PAN3, FAM117B, EPAS1, TBC1D22B, SLC12A1, SHMT2, KIRREL3, RBM3, UGGT1, TRMT10B,
GLS, DCLK1, RBM26, PPFIA2, CORO1C, SAMD4B, NUP153, IRF1, RPRD1B, ATXN3, ZC3H12B, NOL4L, SLC22A5, FRAT1, CNTD1, SLA, THAP10, STK17A, ZDHHC9, SYT2, AP3M1, SORCS1, PRKAG1, ODF2L, CD109,
HYCC2, DNAJB1, MPRIP, ARB2A, STAU2, MOSPD1, GLDN, C1QTNF7, ZYG11B, ATXN7L1, GDNF, CHD2, HNRNPA1, PHF21A, TMEM182, MMP24, SOX11, TMEM26, FRYL, FAM43B, QTMAN, CDV3, FOS, CDK19, C1orf52,
FGF7, PTPRE, HIPK2, RBBP9, RAPGEF2, NNAT, ERBB4, PRR3, AGFG1, DTX4, QKI, TMEM260, WIPF2, LOC100507462, YOD1, TENT4B, IPO7, NFAT5, HNRNPDL, COL4A3, PANK1, FECH, BCL2, TMED9, ZKSCAN2,
GMNC, SLITRK4, CFAP418, NAPEPLD, OGT, FOXN3, EPN2, SLC4A4, ZNF618, ARHGEF12, CELF3, ELAVL2, SPRY3, GLIS3, NCCRP1, SOCS3, MAP3K2, HS6ST3, GADD45G, RUNX1, HOOK1, ZNF507, GAB1, DOK6, SP7,
UBL3, LPP, DYNC1LI2, KPNA1, CCND1, STX17, BLOC1S6, RASL10B, RAPGEF6, MCTP2, DNAL1, ANKRD13C, KATNAL1, PAX6, CUX1, UBE2R2, CCND2, TRPS1, SMC1A, PIP4K2B, KIF5C, SLC1A2, ACVR1B, FMNL3

Gene set: hsa-miR-383
microRNA 383. microRNAs (miRNAs) are short (20-24 nt) non-coding RNAs that are involved in post-transcriptional regulation of gene expression in multicellular organisms by affecting both the stability and translation of mRNAs. miRNAs are transcribed by RNA polymerase II as part of capped and polyadenylated primary transcripts (pri-miRNAs) that can be either protein-coding or non-coding. The primary transcript is cleaved by the Drosha ribonuclease III enzyme to produce an approximately 70-nt stem-loop precursor miRNA (pre-miRNA), which is further cleaved by the cytoplasmic Dicer ribonuclease to generate the mature miRNA and antisense miRNA star (miRNA*) products. The mature miRNA is incorporated into a RNA-induced silencing complex (RISC), which recognizes target mRNAs through imperfect base pairing with the miRNA and most commonly results in translational inhibition or destabilization of the target mRNA. The RefSeq represents the predicted microRNA stem-loop. [provided by RefSeq, Sep 2009] (NCBI Entrez Gene Database, 494332)
Link: http://www.targetscan.org/cgi-bin/targetscan/vert_70/targetscan.cgi?mirg=hsa-miR-383
